Phenotype: vegetative growth: decreased rate
Species: Nakaseomyces glabratus CBS 138
Database: Candida Genome Database phenotype annotations
Description: Growth under standard culture conditions (liquid or solid media).

Genes whose perturbation gives this phenotype (54):
- ZRT2 (low-affinity Zn(2+) transporter ZRT2): null, haploid, classical genetics PMID:27795405
- HDA1 (histone deacetylase HDA1): null, haploid, classical genetics PMID:27795405
- UBP10 (ubiquitin-specific protease UBP10): null, haploid, classical genetics, YPD medium at 37 deg C PMID:41481127
- SNF5 (Snf5p): null, haploid, classical genetics PMID:38632999
- NDT80 (transcription factor NDT80): null, haploid, classical genetics PMID:27795405
- KRE9 (Kre9p): null, haploid, classical genetics, glucose as carbon source, severe growth defect on glucose media, but not on galactose media PMID:9748432
- BIG1 (Big1p): null, haploid, classical genetics PMID:27795405
- SKO1 (Sko1p): null, haploid, classical genetics PMID:27795405
- GCN5 (histone acetyltransferase GCN5): null, haploid, classical genetics PMID:36715154; null, haploid, classical genetics PMID:27795405
- SNF2 (SWI/SNF catalytic subunit SNF2): null, haploid, classical genetics, YPD PMID:39028831; null, haploid, classical genetics PMID:38632999
- ARB1 (ATP-binding cassette family ATPase ARB1): null, haploid, classical genetics PMID:27795405
- RPL9B: null, haploid, classical genetics PMID:37358297
- RPL9A (60S ribosomal protein uL6): null, haploid, classical genetics PMID:37358297
- CAN1: null, haploid, classical genetics PMID:38903792
- ARG81 (Arg81p): null, haploid, classical genetics PMID:27795405
- MCM16 (Mcm16p): null, haploid, classical genetics PMID:27795405
- CKB2 (casein kinase 2 regulatory subunit CKB2): null, haploid, classical genetics PMID:27795405
- SPT7 (SAGA histone acetyltransferase complex subunit SPT7): null, haploid, classical genetics, YPD PMID:39028831
- ATM1 (ATP-binding cassette Fe/S cluster precursor transporter ATM1): null, haploid, classical genetics PMID:27795405
- CNA1: null, haploid, classical genetics PMID:27795405
- ERG6 (sterol 24-C-methyltransferase): unspecified, haploid, classical genetics PMID:17158937
- HAL9 (Hal9p): null, haploid, classical genetics PMID:27795405
- RPD3 (histone deacetylase RPD3): null, haploid, classical genetics PMID:27795405
- SWM1 (Swm1p): null, haploid, classical genetics PMID:27795405
- GAS1: null, haploid, classical genetics PMID:11495979
- HAC1 (transcription factor HAC1): null, haploid, classical genetics PMID:27795405
- SNF3 (glucose sensor): null, haploid, classical genetics, low glucose conditions PMID:26648919
- DEP1 (Rpd3L histone deacetylase complex subunit DEP1): null, haploid, classical genetics PMID:27795405
- RME1 (Rme1p): null, haploid, classical genetics PMID:27795405
- KRE1 (Kre1p): null, haploid, classical genetics PMID:27795405
- PDE2 (3',5'-cyclic-nucleotide phosphodiesterase PDE2): null, haploid, classical genetics PMID:27795405
- INO2 (Ino2p): null, haploid, classical genetics PMID:27795405
- PDR13: null, haploid, classical genetics, at both 30 and 37 deg C PMID:39863615
- CNB1 (calcineurin regulatory subunit B): null, haploid, classical genetics PMID:27795405
- HAP1A: null, haploid, classical genetics, under hypoxic conditions PMID:39440948
- GVI51_A01639 (uncharacterized protein): null, haploid, classical genetics PMID:27795405
- TEN1: reduction of function, haploid, classical genetics, displays heterogeneity in telomere length PMID:40245101; reduction of function, haploid, classical genetics, displays progressive telomere lengthening PMID:40245101
- RPL28 (60S ribosomal protein uL15): reduction of function, haploid, classical genetics PMID:37358297
- HTZ1 (histone H2AZ): null, haploid, classical genetics, YNB minimal medium PMID:38743788
- ABF1 (DNA-binding protein ABF1): overexpression, haploid, classical genetics PMID:34946988
- SUB2 (ATP-dependent RNA helicase SUB2): reduction of function, haploid, classical genetics, YNB minimal medium, to both stomach and kidney epithelial cells PMID:38743788
- STE50 (Ste50p): null, haploid, classical genetics PMID:27795405
- ADA2 (chromatin-binding transcription regulator ADA2): null, homozygous diploid, classical genetics PMID:29311082; null, haploid, classical genetics PMID:36715154
- CAGL0D02750g: null, haploid, classical genetics PMID:27795405
- ADA3: null, haploid, classical genetics PMID:36715154
- BCY1 (cAMP-dependent protein kinase regulatory subunit BCY1): null, haploid, classical genetics PMID:27795405
- SNF6 (Snf6p): null, haploid, classical genetics PMID:38632999
- VPS15 (ubiquitin-binding serine/threonine protein kinase VPS15): null, haploid, classical genetics PMID:27795405
- YFH1 (ferroxidase): null, haploid, classical genetics PMID:27795405
- STN1 (Stn1p): reduction of function, haploid, classical genetics PMID:40245101
- VPS1 (dynamin-like GTPase VPS1): null, haploid, classical genetics PMID:27795405
- GAS2 (1,3-beta-glucanosyltransferase): null, haploid, classical genetics PMID:11495979
- PFK1 (6-phosphofructokinase subunit alpha): null, haploid, classical genetics PMID:27795405
- POP2 (CCR4-NOT core DEDD family RNase subunit POP2): null, haploid, classical genetics PMID:27795405
